Organism: Homo sapiens
Source: Harmonizome dataset GeneSigDB Published Gene Signatures
Set type: PubMedID
Association: gene-PubMedID associations by PubMedID of publication reporting gene signature
Measurement: association by data aggregation

Genes (9):
- LAMP2 (lysosome associated membrane protein 2)
- YWHAZ (tyrosine 3-monooxygenase/tryptophan 5-monooxygenase activation protein zeta)
- STXBP2 (syntaxin binding protein 2)
- IRF9 (interferon regulatory factor 9)
- CRABP2 (cellular retinoic acid binding protein 2)
- M6PR (mannose-6-phosphate receptor, cation dependent)
- RAB35 (RAB35, member RAS oncogene family)
- RAD23A (RAD23 nucleotide excision repair protein A)
- RPL27A (ribosomal protein L27a)

Gene set: 19881313-Table1c
Study: PMID:19881313
Link: http://genesigdb.org/genesigdb/signaturedetail.jsp?signatureId=19881313-Table1c
